Organism: Homo sapiens
Source: Harmonizome dataset GO Biological Process Annotations 2025
Set type: biological process
Association: gene-biological process associations from curated gene annotations
Measurement: association by literature curation

Genes (92):
ACKR2 ACKR3 ACKR4 AGTR1 ANK2 APP ATP1B1 ATP2A2 BTK C3AR1 CALM1 CALM2 CALM3 CAMKK2 CCL20 CCL3 CCR1 CCR2 CCR3 CCR5 CCR6 CCR7 CCR8 CCR9 CCRL2
CHRM3 CNOT6 CX3CR1 CXCL8 CXCR1 CXCR2 CXCR3 CXCR4 CXCR5 CXCR6 DEFB1 DMPK EDN1 EDNRB EIF2AK3 FCGR3B FKBP1B FPR2 GNA15 HTR2B IRGM KSR2 LACRT LRRK2 MCTP1
MCTP2 MCU NANOS1 NCALD NMUR1 NUDT4 OPRL1 P2RX4 P2RX7 P2RY12 PDPK1 PLA2G4B PLCE1 PLCG1 PLCG2 POMC PPAN-P2RY11 PPP1R9A PPP1R9B PPP3CA PPP3CB PPP3CC PPP3R2 PRKAA1 PTGDR2
RCAN1 RCAN2 RCAN3 RYR2 SAMD14 SELE SLC7A8 SLC8A1 SLC9A1 SPHK1 SPNS1 TNFSF11 TNNI3 TPCN2 TREML1 TRPM4 XCR1

Set: calcium-mediated signaling
Any intracellular signal transduction in which the signal is passed on within the cell via calcium ions. (Gene Ontology, GO_0019722)
Link: http://amigo.geneontology.org/amigo/term/GO:0019722
